SCRT1 (scratch family transcriptional repressor 1)
Homo sapiens, ChEA3 tissue library, adipose

Content: genes co-expressed with the factor in samples of this tissue

Co-expressed genes (300):
AC079355.1, SOHLH1, FOXN1, OPN1MW, EPS8L3, FAM90A27P, ODF4, CHRNA4, KNCN, SCRT2, USP17L24, USP17L25, USP17L26, LLNLR-304A6.2, SPATA31A1, PSMB11, ACTL6B, KCNT1, KCNH4, AC114783.1, GNG13, ZAN, EPHA8, PAX2, SPATA31A5,
GOLGA8G, RSPO4, GOLGA6L2, FKBP4P7, CREB3L3, CGB7, POM121L6P, INHBC, GSX1, KIR2DL5A, SPMAP2, RP11-794P6.2, MUC2, MTND5P31, PROKR2, NPBWR2, ACTL9, RP11-342M3.2, RP3-407E4.3, APOC2, NXF5, OTX1, FAM131C, KLK15, TP53TG3E,
SYT3, PLA2G2F, USP17L14P, FOXI2, GPR179, SLC22A8, JPH4, COL2A1, SLC47A2, SLC34A1, PRR36, PNMA5, RP11-98J23.1, GGT3P, FOXP3, CAPN13, DDX11L16, KLK4, GRID2IP, FOXB1, KRTAP10-8, CBX1P5, MUC6, HCN4, CACNA1B,
GRM4, AC026369.1, CPNE6, ASCL1, REXO1L6P, SSX2, KCNC1, KRTAP10-10, HOXB1, CARMIL2, SLC6A11, FAM27D1, MUC4, KCNJ9, HTR6, MUC5B, DNM1P31, OR5BD1P, RP11-989E6.11, SLC23A1, PGLYRP2, HTR3C, ATP6V0CP1, CT476828.21, CT476828.5,
MUC12, TEX13B, TMEM179, GARIN5B, GRM2, PAX4, SULT2B1, RP11-395L14.13, SCGB2B2, RP11-75A9.1, SPATA31E3P, ODAD1, CTC-459F4.7, PLK5, TULP1, DNM1P34, C10orf71, IL13, RP11-823P9.3, OR10P1, DKKL1, B3GNT6, RP11-104H15.12, FBN3, OTOG,
VRTN, CTC-281F24.5, RTP5, GOLGA6L3P, GFY, IGFN1, U82671.8, KRT16P1, RP11-1023L17.2, ABC13-47488600E17.1, ST8SIA2, AC069513.1, TP53AIP1, U82695.5, ZDHHC22, CARMIL3, SPATA31B1P, GNAT1, FEV, SLC6A3, TMEM235, KLK14, CELF3, CYP11B1, MFRP,
GOLGA6L17P, ONECUT1, CROCC2, USP17L11, PALM3, SLC29A4P2, MUC3A, KRTAP10-11, AVPR1B, KRT42P, EMX1, SLC6A7, FGD5P1, RP11-599B13.9, DLX4, ODAD3, SIAH3, TMPRSS6, P2RX2, CACNA1F, RTBDN, KEL, RP11-483E23.2, DAO, PRSS27,
SALL1P1, WFIKKN1, PNCK, PRSS45P, RP11-24M17.5, LHFPL4, RP11-93M12.1, MUC17, CACNG8, NCAN, CCDC33, RP1L1, GPR148, ACTL8, MTCO2P23, TBC1D27P, GRIK4, MAPK4, AC009299.4, ACTL7B, GOLGA6L6, CFAP99, GOLGA6D, ASIC4, ADGRB1,
GAB4, ALG3P1, RP11-692E14.1, AC092933.4, KRT127P, RP11-404K5.2, MTND6P8, PRRT1, LL0XNC01-16G2.1, SLC28A1, TTLL8, RBBP8NL, MSLNL, POM121L7P, ACTL11P, AC105339.1, COX6B2, RP11-797H7.1, PRR30, NXF2B, NUTM2HP, SAXO5, HCG19P, MRE11P1, USP17L23,
USP17L17, TBX6, SRRM1P3, GFI1B, KRTAP10-3, FGF22, KLHL35, AC008132.13, SLC12A3, CYP2F1, RP11-169D4.4, GOLGA6L1, IGLON5, WDR38, IGDCC3, IL9RP2, BSND, PSORS1C1, TUBB4A, FAM169BP, AQP6, FAM221B, TMEM91, POM121B, TARM1,
LAG3, RP11-21G15.1, BEGAIN, KIAA0319, RP11-632K20.6, C3P1, KIR2DP1, PLA2G4D, CCDC27, POM121L3P, SPACA6, DNAJB8, B4GALNT3, RP11-432M8.5, CICP20, SDK2, CATSPER1, GGT1, SMTNL1, LMTK3, MAGIX, TEX28, CASP14, DPYSL5, STYXL2,
CYP2A13, INSRR, DNM1P50, KLK2, RASGEF1A, BPIFA4P, REXO1L1P, NR5A1, ATP5PDP1, C19orf84, MUC5AC, DISP3, RP11-702C7.2, SPATC1, TFAP2D, WNT9A, ERVW-2, SACK1C, PAQR6, SLC22A7, CALB1, CATSPERG, PADI1, GPR55, MPIG6B
